Organism: Homo sapiens
Source: DoRothEA, low-confidence levels D and E
Confidence scale: A (highest, curated) to E (lowest, predicted from motifs or co-expression)

Confidence E, positive mode of regulation (147):
LRRCC1, FAM13C, TRIM32, MAPKAPK2, ZNF835, COMMD2, QNG1, KLHL9, RUNX1T1, ZNF594, ZNF134, ZIK1, ZFP90, FZD1, GIN1, TRUB1, NAP1L2, TFCP2, WDCP, CASP8AP2, RWDD2B, ZFP69, TCEANC, FAM13B, ZKSCAN5,
IFIT2, ZNF677, REST, ZC3H13, IFT22, KBTBD6, APC, ZSCAN20, TMEM254, MBLAC2, ZNF549, ZNF790, ZNF391, THAP10, ZNF585B, AGGF1, ZNF180, ZKSCAN7, IMPACT, ZNF569, ERI2, FPGT, THAP1, SCRN3, FAM217B,
KLHL20, FAIM, ZNF470, ALG10B, DHFR2, ZNF776, ATF7IP, EXD2, GTF2E1, SOCS6, C9orf85, PHAX, RIC8B, ZNF197, HLTF, RNF20, ALKBH8, ZNF132, GTF2H5, ARPIN, PIGP, EPC1, MAGEE1, RBM43, ORC3,
VPS50, HELQ, ZNF354C, ZNF658, ASAP2, KAT14, PIGC, BICRAL, ZKSCAN4, DUSP19, KBTBD7, HPS3, NSL1, KIAA1143, BBS10, ZNF616, KLHL12, ZNF624, MAP10, SETMAR, TRIM23, ZNF570, MTERF1, PSIP1, ZFP82,
ZNF268, GALNT11, RPS6KC1, CYP2U1, ASTE1, MTNAP1, ZBTB14, CCDC127, PEX12, DCP1B, IFT70A, UFSP2, DOCK7, ZNF229, ZNF135, ZNF623, KCTD18, CEP68, MSL2, ERCC4, ZMYM1, ZNF572, ZNF816, ZBED8L, CCDC121,
TERF1, ZNF619, ZFP37, DET1, TIRAP, ZNF225, DCLRE1A, ZSCAN26, SYNJ2BP, IRAK1BP1, ZNF174, ZXDA, ZNF502, RMND1, CEP63, CCDC112, DIS3L, ZNF585A, FAM161B, ZNF14, MED7, LRIF1

Transcription factor: ZNF501 (zinc finger protein 501)
